Gene list: Malignant Fibrous Histiocytoma
Species: Homo sapiens
Database: Enrichr library DisGeNET
Set type: genes associated with a disease
Resource: https://www.disgenet.org

Genes (74):
EZR, MTOR, SLMAP, IGF2, FGFR3, PTCH1, PPARGC1A, HSPB3, RASSF1, FUT4, RB1, BTC, PDGFB, MAP3K8, MIB1, PIK3CG, HTC2, WRN, ABCB1, NOS2, TSPAN31, CDKN2A, NRAS, HLA-A, EPAS1,
STAT1, MFHAS1, PRUNE1, PIK3CB, EGFR, ABCC1, HSPB1, PIK3CD, MYOCD, FRS2, MAP3K5, CASP8, PIK3CA, CD14, TBC1D9, TP53, MKI67, PTEN, FOXP1, TNF, DDIT3, PRDM10, SULT1E1, WT1, PDGFRA,
NANS, IGF1R, MIR320A, COL1A1, BMP7, TSC1, NOS1, HBEGF, CCL2, HRAS, CASQ2, PTGS2, SRC, DES, SERPINA3, IDH1, EREG, HSPB2, DKK1, MSH2, MDM2, LATS1, TNFRSF6B, CDK4
